Abnormal Chorioallantoic Fusion MP:0002824
Mus musculus, Enrichr library MGI Mammalian Phenotype Level 4 2024

Set type: genes associated with a phenotype
Resource: http://www.informatics.jax.org/

Genes (21):
Alg8, Chmp5, Crb2, Dad1, Dbn1, Glmn, Hand1, Ints10, Ipo9, Itgb8, Krit1, Mpi, Mtap, Nr6a1, Pigq, Rad9a, Smad1, Ss18, Vcam1, Vps26a, Wnt7b
